Organism: Homo sapiens
Source: Harmonizome dataset DisGeNET Gene-Disease Associations
Set type: disease
Association: gene-disease associations curated from genetic association studies
Measurement: genetic association by data aggregation from genome-wide association and other genetic association studies

Genes (191):
TGFB1 TINF2 SLC2A4 PKP1 LAMC2 SST ITGA6 RAD23B IKBKG LPL PGP HSPA9 BRD2 KRT6A TERT AGT TK2 MGAM PRDM16 TTC7A HSPA14 PLEC HSPD1 NTRK1 FOXN1
TBC1D24 P2RY12 JUP ODC1 PLG VDR NEDD4 AP1S3 MAPK3 CASR MBTPS2 TRPV3 CYBA GCK SFRP4 KRT5 ATL1 CTC1 FXN COL17A1 ERCC2 USB1 SLC30A8 RETN TNF
KRT86 DKC1 TAGLN NKX2-5 KIF15 GSN SCN4A SERPINE1 KRT85 TLR3 CD151 EIF2S1 PPARGC1A ABCA1 TAC3 SELE RTEL1 GRHL2 ITGA3 WRAP53 POU2F1 GJB6 CD163 STC1 PARN
CD59 CCT3 KRT14 APOA1 TGM1 EVC MT1A ACD LORICRIN APOB ADIPOR1 PPARA PQBP1 NFKB2 SLC22A1 PTPN1 VEGFA REM1 CELF1 EIF2S3 ATXN10 FLNA KRT6B RECQL4 KRT1
IDE CLCN1 KRT83 FASN EIF2S2 TRPS1 UBE2A SHBG COL7A1 DMPK NOP10 HFE PPARG HNF4A NHP2 EEF2 SELP LAMA3 AQP7 GCG CTLA4 ADIPOQ IFNA13 IL15 MYD88
ACTB ZNF273 MBNL1 TNFRSF1B KRT6C AR INSR DIO2 RAN CHI3L1 FOXP3 LEPR RSPO1 MMP1 SI DCLRE1C PORCN TLR4 BPI BEAN1 CAV1 IAPP ATP6V1B2 XRCC3 STING1
ATF6 IL4 ITGB4 CD28 KRT16 POMP KRT81 PVR CTSC IL6 DSP DPP4 ADRB3 MTMR1 ACE LEP TP63 MFN2 CNBP HP HSPA4 UCP1 RAPGEF5 EVC2 TRPM6
DAG1 SLC25A21 SLC30A10 GJB2 PPP2R2B HOXC13 IL10 KDF1 KRT17 IFNA1 DNAJC21 SASH1 GAP43 GIP ZMPSTE24 LAMB3

Gene set: Dystrophia
Link: https://www.disgenet.org/browser/0/1/0/C2931689
